# GOCC_DENDRITIC_SHAFT

Organism: Homo sapiens
Source: MSigDB 2026.2.Hs, GO cellular component

dendritic shaft

Members (42):
RTN4R PSEN1 CNIH2 ZMYND8 KIRREL1 HCN1 APP MAP2 SLC1A1 ZNF804A LPAR1 GSK3B BAIAP2 GPER1 FLNA GRM7 GIPC1 HCN2 MAP1A SYNGAP1 ABI3 SYNDIG1 MPP2 STAU2 ARHGEF2
INPP5J EPHA4 CRIPT GABBR1 GRIA1 HTR2A GRM5 NEGR1 RGS7BP NLGN2 PREX1 SEZ6 CNIH3 NTSR1 JPH4 PRKAR2B NSF

Exact source: GO:0043198
